# DNA integrity checkpoint signaling

Organism: Mus musculus
Source: Gene Ontology annotations
Aspect: biological process
Evidence codes: IMP mutant phenotype

A signaling process that controls cell cycle progression in response to changes in DNA structure by monitoring the integrity of the DNA. The DNA integrity checkpoint begins with detection of DNA damage, defects in DNA structure or DNA replication, and progresses through signal transduction and ends with cell cycle effector processes.

Genes annotated directly (1):
- Gcna (germ cell nuclear acidic protein): acts upstream of or within, IMP PMID:31839538

Further genes annotated to more specific terms (108):
- Msh2 (mutS homolog 2)
- Dna2 (DNA replication helicase/nuclease 2)
- Nop53 (NOP53 ribosome biogenesis factor)
- Eme1 (essential meiotic structure-specific endonuclease 1)
- D7Ertd443e (DNA segment, Chr 7, ERATO Doi 443, expressed)
- Cdt1 (chromatin licensing and DNA replication factor 1)
- Rint1 (RAD50 interactor 1)
- Foxo4 (forkhead box O4)
- Trp53bp1 (transformation related protein 53 binding protein 1)
- Mapk14 (mitogen-activated protein kinase 14)
- Rpa2 (replication protein A2)
- Timeless (timeless circadian clock 1)
- Abraxas1 (BRCA1 A complex subunit)
- Brcc3dc (BRCA1/BRCA2-containing complex, subunit 3, domain containing)
- Triap1 (TP53 regulated inhibitor of apoptosis 1)
- Fbxo31 (F-box protein 31)
- Mbtps2 (membrane-bound transcription factor peptidase, site 2)
- Trim39 (tripartite motif-containing 39)
- Nae1 (NEDD8 activating enzyme E1 subunit 1)
- Hus1 (HUS1 checkpoint clamp component)
- Rfwd3 (ring finger and WD repeat domain 3)
- Brca1 (breast cancer 1, early onset)
- Hinfp (histone H4 transcription factor)
- Dtl (denticleless E3 ubiquitin protein ligase)
- Eif2ak4 (eukaryotic translation initiation factor 2 alpha kinase 4)
- Ticrr (TOPBP1-interacting checkpoint and replication regulator)
- Brcc3 (BRCA1/BRCA2-containing complex, subunit 3)
- Mbd4 (methyl-CpG binding domain protein 4)
- Rhno1 (RAD9-HUS1-RAD1 interacting nuclear orphan 1)
- Babam2 (BRISC and BRCA1 A complex member 2)
- Cdc5lrt9 (cell division cycle 5 like, retrotransposed 9)
- Foxn3 (forkhead box N3)
- Nek11 (NIMA (never in mitosis gene a)-related expressed kinase 11)
- Eme2 (essential meiotic structure-specific endonuclease subunit 2)
- Plk1 (polo like kinase 1)
- Rad9a (RAD9 checkpoint clamp component A)
- Tiprl (TIP41, TOR signalling pathway regulator-like (S. cerevisiae))
- Prkdc (protein kinase, DNA activated, catalytic polypeptide)
- Ufl1 (UFM1 specific ligase 1)
- Taok1 (TAO kinase 1)
- Ptpn11 (protein tyrosine phosphatase, non-receptor type 11)
- Mdc1 (mediator of DNA damage checkpoint 1)
- Atr (ataxia telangiectasia and Rad3 related)
- Cdc5lrt8 (cell division cycle 5 like, retrotransposed 8)
- Cdc5l (cell division cycle 5-like)
- Ccnd1 (cyclin D1)
- Syf2 (SYF2 homolog, RNA splicing factor (S. cerevisiae))
- Hus1b (HUS1 checkpoint clamp component B)
- Zfp830 (zinc finger protein 830)
- Chek1 (checkpoint kinase 1)
- Brsk1 (BR serine/threonine kinase 1)
- Clock (clock circadian regulator)
- Atf2 (activating transcription factor 2)
- Tipin (timeless interacting protein)
- Mbtps1 (membrane-bound transcription factor peptidase, site 1)
- Topbp1 (topoisomerase (DNA) II binding protein 1)
- Dot1l (DOT1 like histone lysine methyltransferase)
- Parp9 (poly (ADP-ribose) polymerase family, member 9)
- Ccng1 (cyclin G1)
- Dgkz (diacylglycerol kinase zeta)
- Trex1 (three prime repair exonuclease 1)
- Ercc6 (excision repair cross-complementing rodent repair deficiency, complementation group 6)
- Stk38 (serine/threonine kinase 38)
- Usp28 (ubiquitin specific peptidase 28)
- Gigyf2 (GRB10 interacting GYF protein 2)
- Rnf168 (ring finger protein 168)
- Babam1 (BRISC and BRCA1 A complex member 1)
- Atm (ataxia telangiectasia mutated)
- Prpf19 (pre-mRNA processing factor 19)
- Ints7 (integrator complex subunit 7)
- Rad17 (RAD17 checkpoint clamp loader component)
- Cdk1 (cyclin dependent kinase 1)
- H2ax (H2A.X variant histone)
- Uimc1 (ubiquitin interaction motif containing 1)
- Setmar (SET domain without mariner transposase fusion)
- Rad1 (RAD1 checkpoint DNA exonuclease)
- Creb3l1 (cAMP responsive element binding protein 3-like 1)
- Nbn (nibrin)
- Mre11a (MRE11A homolog A, double strand break repair nuclease)
- Tsnax (translin-associated factor X)
- Dtx3l (deltex 3-like, E3 ubiquitin ligase)
- Ier3 (immediate early response 3)
- E2f1 (E2F transcription factor 1)
- Taok2 (TAO kinase 2)
- Fancd2 (Fanconi anemia, complementation group D2)
- Wac (WW domain containing adaptor with coiled-coil)
- Mrnip (MRN complex interacting protein)
- Chek2 (checkpoint kinase 2)
- Xpc (xeroderma pigmentosum, complementation group C)
- Clspn (claspin)
- Trp53 (transformation related protein 53)
- Taok3 (TAO kinase 3)
- Fzr1 (fizzy and cell division cycle 20 related 1)
- Rad9b (RAD9 checkpoint clamp component B)
- Blm (Bloom syndrome, RecQ like helicase)
- Map3k20 (mitogen-activated protein kinase kinase kinase 20)
- Lyn (Lyn proto-oncogene, Src family tyrosine kinase)
- Gnb1l (guanine nucleotide binding protein (G protein), beta polypeptide 1-like)
- Cdkn1a (cyclin dependent kinase inhibitor 1A)
- Cep63 (centrosomal protein 63)
- Donson (downstream neighbor of SON)
- Rps27l (ribosomal protein S27-like)
- Cdc14b (CDC14 cell division cycle 14B)
- Cdk5rap3 (CDK5 regulatory subunit associated protein 3)
- Atrip (ATR interacting protein)
- Muc1 (mucin 1, transmembrane)
- Mus81 (MUS81 structure-specific endonuclease subunit)
- Sde2 (SDE2 telomere maintenance homolog (S. pombe))

Identifier: GO:0031570
Synonyms: DNA integrity checkpoint; signal transduction involved in DNA integrity checkpoint
Parent terms: is a cell cycle checkpoint signaling
Child terms with annotated genes: DNA replication checkpoint signaling (16); DNA damage checkpoint signaling (103); mitotic DNA integrity checkpoint signaling (75); meiotic DNA integrity checkpoint signaling (2)
